microRNA set: psoriasis upregulated
Species: Homo sapiens
Database: miEAA, Published Diseases mature

microRNAs (122):
- hsa-let-7a-3p
- hsa-let-7e-3p
- hsa-miR-100-3p
- hsa-miR-107
- hsa-miR-10a-3p
- hsa-miR-1184
- hsa-miR-1202
- hsa-miR-1203
- hsa-miR-1225-5p
- hsa-miR-1226-3p
- hsa-miR-1228-5p
- hsa-miR-1231
- hsa-miR-125a-3p
- hsa-miR-1260a
- hsa-miR-1264
- hsa-miR-1277-3p
- hsa-miR-1286
- hsa-miR-1303
- hsa-miR-132-5p
- hsa-miR-133b
- hsa-miR-135a-5p
- hsa-miR-135b-5p
- hsa-miR-1469
- hsa-miR-1539
- hsa-miR-16-5p
- hsa-miR-17-3p
- hsa-miR-187-5p
- hsa-miR-1908-5p
- hsa-miR-1909-3p
- hsa-miR-1909-5p
- hsa-miR-191-5p
- hsa-miR-1914-3p
- hsa-miR-1915-3p
- hsa-miR-19b-3p
- hsa-miR-200a-5p
- hsa-miR-200c-5p
- hsa-miR-204-5p
- hsa-miR-223-3p
- hsa-miR-25-5p
- hsa-miR-27a-5p
- hsa-miR-29a-5p
- hsa-miR-300
- hsa-miR-301b-3p
- hsa-miR-302c-3p
- hsa-miR-302c-5p
- hsa-miR-30c-1-3p
- hsa-miR-325
- hsa-miR-330-5p
- hsa-miR-346
- hsa-miR-363-5p
- hsa-miR-373-3p
- hsa-miR-379-3p
- hsa-miR-380-3p
- hsa-miR-423-5p
- hsa-miR-425-3p
- hsa-miR-433-3p
- hsa-miR-449b-5p
- hsa-miR-452-3p
- hsa-miR-455-3p
- hsa-miR-484
- hsa-miR-486-3p
- hsa-miR-493-5p
- hsa-miR-499a-5p
- hsa-miR-509-3-5p
- hsa-miR-510-5p
- hsa-miR-513c-5p
- hsa-miR-516a-5p
- hsa-miR-517-5p
- hsa-miR-517c-3p
- hsa-miR-518c-5p
- hsa-miR-518e-5p
- hsa-miR-518f-3p
- hsa-miR-518f-5p
- hsa-miR-519a-3p
- hsa-miR-519a-5p
- hsa-miR-519b-5p
- hsa-miR-519c-5p
- hsa-miR-519e-3p
- hsa-miR-520a-5p
- hsa-miR-520c-5p
- hsa-miR-520d-5p
- hsa-miR-520e-3p
- hsa-miR-520f-3p
- hsa-miR-522-5p
- hsa-miR-523-5p
- hsa-miR-524-3p
- hsa-miR-526a-5p
- hsa-miR-526b-5p
- hsa-miR-527
- hsa-miR-539-5p
- hsa-miR-541-5p
- hsa-miR-548m
- hsa-miR-552-3p
- hsa-miR-562
- hsa-miR-572
- hsa-miR-573
- hsa-miR-574-3p
- hsa-miR-576-3p
- hsa-miR-582-3p
- hsa-miR-587
- hsa-miR-602
- hsa-miR-611
- hsa-miR-619-3p
- hsa-miR-620
- hsa-miR-621
- hsa-miR-638
- hsa-miR-653-5p
- hsa-miR-663a
- hsa-miR-668-3p
- hsa-miR-675-5p
- hsa-miR-708-3p
- hsa-miR-708-5p
- hsa-miR-744-5p
- hsa-miR-767-5p
- hsa-miR-873-5p
- hsa-miR-889-3p
- hsa-miR-892a
- hsa-miR-920
- hsa-miR-93-3p
- hsa-miR-933
- hsa-miR-938
- hsa-miR-95-3p
